Organism: Caenorhabditis elegans
Source: ChIP-Atlas target genes
Method: ChIP-seq peaks within 1 kb of the transcription start site, averaged over public experiments; at most 1,000 genes are listed

Genes ranked by mean peak score (67):
Y57G11C.8, Y80D4G.2, C26H9A.3, srz-32, clec-9, Y57G11C.1130, F39E9.14, Y62E10A.3, frm-5.2, K08D8.6, K08D8.1, C55C3.8, T24E12.13, trf-2, clc-23, C53C11.4, pie-1, srv-21, ZK1053.2, srh-246, lgc-26, C52E2.3, C52E2.2, elk-2, srz-62,
sre-47, F16G10.6, Y47H10A.4, F14E5.8, egas-1, fbxc-30, fbxc-29, Y71A12B.12, psa-3, T23G4.2, T23G4.127, clec-47, lys-8, clec-78, rgs-8.2, pck-2, sdz-19, str-52, srbc-20, egl-30, C53H9.4, unc-82, asp-19, F54E2.1, ugt-24,
Y51B9A.5, C49A9.6, pcp-3, C35E7.9, Y41E3.1, T13G4.4, R11.4, R09H10.5, fasn-1, cpr-3, scl-2, hir-1, T13B5.9, C17F4.7, ckc-1, Y1A5A.1, C36E8.6

Factor: tlp-1 (Zinc finger protein tlp-1)
